Organism: Mus musculus
Source: Enrichr library MGI Mammalian Phenotype 2017
Set type: genes associated with a phenotype

Genes (22):
- Cpe (carboxypeptidase E)
- Acacb (acetyl-Coenzyme A carboxylase beta)
- Pou4f3 (POU domain, class 4, transcription factor 3)
- Npy1r (neuropeptide Y receptor Y1)
- Socs2 (suppressor of cytokine signaling 2)
- Npy6r (neuropeptide Y receptor Y6)
- Gpr12 (G-protein coupled receptor 12)
- Sdc3 (syndecan 3)
- Klb (klotho beta)
- Mchr1 (melanin-concentrating hormone receptor 1)
- C3 (complement component 3)
- Prkar2b (protein kinase, cAMP dependent regulatory, type II beta)
- Ppard (peroxisome proliferator activator receptor delta)
- Serpine1 (serine (or cysteine) peptidase inhibitor, clade E, member 1)
- Ghsr (growth hormone secretagogue receptor)
- Hdc (histidine decarboxylase)
- Ptpn1 (protein tyrosine phosphatase, non-receptor type 1)
- Hnf4g (hepatocyte nuclear factor 4, gamma)
- Lepr (leptin receptor)
- Ak1 (adenylate kinase 1)
- Sirt1 (sirtuin 1)
- Agrp (agouti related neuropeptide)

Gene set: MP:0005450 abnormal energy expenditure
